# acetyl-CoA metabolic process (GO:0006084)

Organism: Caenorhabditis elegans
Source: WormEnrichr library GO Biological Process AutoRIF
Set type: genes linked to the term through PubMed papers that mention both

Genes (37):
aak-2 acaa-2 acer-1 acs-2 akt-1 alfa-1 col-19 cra-1 daf-16 daf-2 emb-8 F48E8.3 fasn-1 fat-6 fat-7 fum-1 icl-1 let-60 lin-45 mdh-1 nas-37 nhr-49 nhr-64 par-3 pha-4
pmt-1 pod-2 pro-2 rsks-1 sams-1 sbp-1 sdha-2 sgk-1 sir-2.1 skat-1 sur-5 xnd-1
